ZNF628 (zinc finger protein 628)
Homo sapiens, ChEA3 tissue library, other lower GI

Content: genes co-expressed with the factor in samples of this tissue

Co-expressed genes (300):
YIF1A, TMEM222, ISOC2, MRPL12, ALKBH7, MRPL38, PCIF1, C11orf68, HINT2, SCAMP3, FARSA, SF3A2, C8orf33, LMF2, DNPH1, PGLS, B3GAT3, GPANK1, ZNF837, ZNF574, SNAPC2, MCRIP1, PPDPF, SF3B5, HGH1,
SIRT6, EXOSC4, MRPS34, PLOD3, NKIRAS2, DNAJC30, ZNF428, LSM10, BABAM1, MRPL58, MRPL11, MLST8, JAGN1, DNAJC4, MRPL37, PSMD8, HCFC1R1, RNF167, PLD3, TACO1, VEGFB, PTPN23, EEFSEC, NOSIP, EIF4EBP1,
AJM1, MRPL34, SGTA, ECSIT, ERCC1, USP11, LHPP, MRPS24, MRPL4, PRCC, BBLN, WDR18, RPL10P3, TMEM175, POLR2E, ESS2, PTDSS2, VMA22, RELA, EMC6, FIZ1, DAD1, ARAF, ZNF593, WBP1,
MED16, PRDX2, SUPT4H1, NDUFS3, MANBAL, MRPL28, NPM3, GPAA1, MAF1, TMEM256-PLSCR3, EIF3G, PRAF2, CUTA, PYCR1, LAGE3, SF3B4, MDH2, MVB12A, ACD, YIF1B, SLC39A3, POP5, ATRAID, BAD, DHPS,
TBL3, SSU72, CYB561D2, TXN2, TIMM13, BCKDK, RNASEH2C, RAMP1, SCAND1, TMEM53, RAB11B, RPUSD3, MAP1S, PTPA, C1orf122, RPP25L, TMEM147, MRPS12, ZNF581, NAGLU, NFKBIL1, NDUFB10, USE1, NDUFB7, ARF5,
SLC25A6, TMEM219, TPRA1, RNASEK, PRDX5, SCAF1, AC012314.1, AC012314.2, AC012314.3, AC012314.4, AC012314.5, AC012314.6, CHID1, CDK5, NAXE, PEMT, POLD2, YIPF3, GTF3C5, MRPL55, FAM3A, GPR137, GALK1, RNF31, ATOX1,
GABARAPL2, CDC42EP2, SDR39U1, RAB24, ARL2, THAP8, NBDY, RTL8A, RPUSD2, UBXN6, CCS, DDX54, HS1BP3, DMAC1, GPS1, COPS9, PIN1, RPL18A, RPS2P48, RABAC1, TADA3, LDOC1, R3HCC1, ZNF672, CRTC1,
KRT10, REX1BD, ARFRP1, CLEC11A, TMED1, SDHAF1, DDX49, CD99, AP2S1, RHBDD3, LAMTOR1, ICAM3, GEMIN7, RPS15, PUF60, TRMT61A, HAX1, NTMT1, NHP2, CHMP6, POP7, TAF6, ZNF580, COX8A, TMEM8B,
SSBP4, UBXN1, CLASRP, NDUFAF3, RPL18, NDUFAB1, KDELR1, MRPL43, PIGT, HIGD2A, RP11-296A18.5, STX10, BAIAP2, NXT1, SIX5, RAB5C, MRPL2, NPC2, RHOG, SNTA1, RARRES2, NUBP2, ACOT2, B4GALT7, NAPA,
MRPS11, IPO13, PRKCSH, RPS8, DYNLL1, DDA1, SIL1, LSM2, BORCS8-MEF2B, MRPL23, RPS12, DPM2, TUFM, PSMB7, FKBP11, SPSB3, SEC13, MRPS18B, IDH3G, NDUFA11, NOB1, PEX6, RBCK1, MEA1, TSPAN4,
AP1S1, CD320, AURKAIP1, RNH1, SEZ6L2, MAP1LC3A, FAM32A, BCKDHA, EGLN2, PNKD, SPATC1L, ABHD14B, STOML2, WDR83OS, PPP5C, TMEM120A, FBXL15, PMVK, SELENOH, EMD, CAVIN3, NME2, ELOF1, THAP7, COMMD5,
CIAO3, TECR, DOLK, G6PC3, SDSL, STX8, TEX264, SPCS1, CUEDC2, TOMM7, IRF2BP1, MAD2L2, RPS5, JOSD2, VARS1, RTL8C, COA3, RP11-599B13.6, ASMTL, NPRL2, ANAPC11, RADIL, CSNK2B, CCDC12, CCDC124
